Organism: Mus musculus
Source: miEAA, miRWalk GO mature

microRNAs (7):
mmu-miR-200a-3p, mmu-miR-363-3p, mmu-miR-7b-5p, mmu-miR-324-3p, mmu-miR-9-5p, mmu-miR-1a-3p, mmu-miR-23b-3p

microRNA set: GO0003266 regulation of secondary heart field cardioblast proliferation
